imipramine
Homo sapiens, DrugCentral

Targets (27):
- KCNH2 (potassium voltage-gated channel subfamily H member 2): pIC50 5.9; ion channel
- SLC6A3 (solute carrier family 6 member 3): pKi 5.071; transporter
- SIGMAR1 (sigma receptor chaperone 1): pKi 6.284; membrane receptor
- SLC6A4 (solute carrier family 6 member 4): inhibitor; mechanism of action; pKd 8.854; transporter
- KCNH1 (potassium voltage-gated channel subfamily H member 1): blocker; pIC50 5.7; ion channel
- HRH1 (histamine receptor H1): pIC50 7.614; gpcr
- DRD2 (dopamine receptor D2): pKi 6.173; gpcr
- DRD3 (dopamine receptor D3): pKi 6.412; gpcr
- SMPD1 (sphingomyelin phosphodiesterase 1): pIC50 5.3; enzyme
- CHRM2 (cholinergic receptor muscarinic 2): pKi 8.08; gpcr
- ADRA2B (adrenoceptor alpha 2B): pIC50 7.1; gpcr
- CHRM4 (cholinergic receptor muscarinic 4): pKi 6.951; gpcr
- ADORA3 (adenosine A3 receptor): pIC50 8.36; gpcr
- CHRM3 (cholinergic receptor muscarinic 3): pKi 7.222; gpcr
- SLC6A2 (solute carrier family 6 member 2): inhibitor; mechanism of action; pKd 7.432; transporter
- PRNP (prion protein (Kanno blood group)): pEC50 5; surface antigen
- SCN3A (sodium voltage-gated channel alpha subunit 3): pIC50 5.44; ion channel
- HTR2A (5-hydroxytryptamine receptor 2A): pKi 6.825; gpcr
- SLC22A1 (solute carrier family 22 member 1): pIC50 4.77; transporter
- SCN2A (sodium voltage-gated channel alpha subunit 2): pIC50 5.44; ion channel
- SLC22A2 (solute carrier family 22 member 2): pIC50 5.222; transporter
- SCN1A (sodium voltage-gated channel alpha subunit 1): pIC50 5.44; ion channel
- CHRM1 (cholinergic receptor muscarinic 1): pKi 7.377; gpcr
- HTR2C (5-hydroxytryptamine receptor 2C): pKi 6.796; gpcr
- HTR1A (5-hydroxytryptamine receptor 1A): pKi 5.237; gpcr
- CHRM5 (cholinergic receptor muscarinic 5): pKi 7.081; gpcr
- ADRA1A (adrenoceptor alpha 1A): pIC50 7.495; gpcr
